# ZNF688 (zinc finger protein 688)

Organism: Homo sapiens
Source: ChEA3 tissue library, retina
Content: genes co-expressed with the factor in samples of this tissue

Co-expressed genes (300):
FGF23, BOLA3, NPM1P40, IDNK, ZNF775, KLHDC9, Z97634.3, MDP1, THAP8, SLC25A48, AC093826.1, SLC60A2P1, RPUSD3, SYCE1L, BTBD7P1, HS3ST1, AC090154.1, RP11-325O24.5, PMCHL1, TRAJ22, OTUD6A, STOML1, CRTC1, FAM110D, RP11-1016B18.1,
GCM1, RP11-331G2.6, RP11-216M21.1, AL354828.2, MINAR2, PNLIPP1, DYDC1, MTND1P23, RP1-190J20.2, CCDC27, MDS2, MSRA, ARIH2OS, KRTAP6-3, DHRS4L2, RP11-613H2.1, AC073657.1, MTCO1P42, ZIM3, GYPB, MYOM2, TSBP1, TTLL10, PRSS40A, SLC2A9,
RP11-12A20.10, PARP11, GRM4, AC006509.7, INGX, IGHVII-44-3, CYP2AB1P, ELOCP33, ZNF804B, GFRAL, RP11-350G24.2, HTATSF1P1, IGKV1OR2-118, RP13-401N8.3, RP11-570L14.1, RP11-179A10.2, C8orf74, GPR68, ARHGAP24, GRID1, CRIPTO3, CIBAR1P2, SPATA31A7, RPF2P2, SCB-64M4.1,
RP11-339B9.1, GEMIN6, PRR23C, CAGE1, CELA2A, EXD1, AC079325.6, CTXN2, SNAI1P1, NLRP12, MIXL1, CD200R1L, RP11-401E5.2, HSPE1P10, CFAP97D1, AC007347.1, GRIP2, UPK2, OVCH1, RP11-114G11.3, IGHVII-20-3, OTOG, AC016909.2, RP4-673D20.3, IGHVII-23-1,
OR4K3, RP13-198D9.4, FTH1P10, IGHVII-30-43, B3GNT6, UBTFL11, CCDC63, AC074019.2, UGT1A7, PTPN7, RPL34P3, AL133244.1, SPACA7, CNNM2, AC015922.5, KRTAP21-4P, ZNF479, RP11-54P19.1, ACSM5, RP11-77H9.1, AC107081.1, USP17L27, USP17L28, USP17L29, USP17L30,
OR52A1, ABCC6P2, CACYBPP1, RP11-1113L8.6, ERP27, KLK4, ADAM18, IL12B, A1CF, SPATA31C1, BEND2, RP11-119H12.3, RP11-787P24.4, ARMC12, TSGA13, C8A, RP11-30P21.2, DNM1P34, RP11-760D2.13, GLUD2, MTCO2P9, SLC15A1, DOK2, CSTL1, RP11-1109M24.7,
RP11-1109M24.14, SPATA31G1, OR4C7P, CXorf51B, HNRNPA3P2, MTND6P10, RP11-12A20.6, MTATP6P13, AC007204.3, MTND3P25, CHRND, GGT2P, GLULP3, LINC03041, TERB1, MTND6P2, AC115115.4, CROCCP2, RP11-266L9.1, DIP2C-AS1, HSD3B1, SPDYE7P, HSPA8P13, FAM9B, RP11-45P22.2,
DOK3, RP13-130D24.1, RASAL3, CIB3, GNPTG, AC018512.1, FPR2, LDHBP1, DPEP2, ALLC, TRIM51BP, CXADRP3, PIK3R6, ANP32BP1, RP11-696N14.3, KRT126P, AC019109.1, RP11-666A1.7, TRBV14, MTCO3P5, AC007238.1, MAG, RP11-79M21.3, SPZ1, RP11-526D8.7,
FABP9, RPS2P45, TRIM15, RPL3P3, OR2M7, OR10Q2P, SPIB, CCR5, GALNTL5, MTND5P7, C5orf47, HLA-DRB6, RP11-17E4.1, CTC-280C13.1, OR7E115P, DDX3P3, ANTXRL, TBC1D21, OR4A2P, CCDC42, HNRNPA3P11, VIL1, RPS7P12, C11orf40, HSPE1P16,
XXBAC-BPG637J10.3, RP11-344N17.15, CFHR5, FCRL6, SSX13P, SOX18, DNAJA1P4, DNM1P50, PYHIN5P, CLEC3B, SSX1, TNFSF14, OR5BE1P, OR6X1, TCAM1P, ADAM2, MTCO2P17, ZNF414, GOLGA6D, NYAP2, OR2B11, MTND3P7, FAM27D1, OR10G3, CASP1P2,
AC005077.8, SETP11, FTLP10, RP11-726G23.12, TRBV7-3, FKBP4P6, TPRG1, NBPF6, AC113618.2, CLK2P1, RP11-81A1.8, CIAPIN1P, ACTBP9, RP11-226P1.1, APOC4-APOC2, AC004019.10, TMPRSS11GP, TRPV6, SEMG2, LA16C-60G3.7, RP1-144C9.2, DPPA2, HBG1, MTND3P2, HTR1E,
CTSLP6, AC136616.1, MTND2P9, CTD-3051L14.14, MAGEA11, RP11-654F3.1, REG1A, CASP5, RP11-189G24.2, C11orf21, GOLGA2P9, SLC35F3, SYNE4, IPCEF1, LDLRAD1, OR7E11P, CH17-132F21.4, MTND6P5, SLC36A3, RP4-710L4.2, CIROZ, ERBB4, PBLD, XRCC6P4, PRPF19P1
